Gene list: TG(18:1(11Z)/24:1(15Z)/22:6(4Z,7Z,10Z,13Z,16Z,19Z))
Species: Homo sapiens
Database: Harmonizome dataset HMDB Metabolites of Enzymes
Link: http://www.hmdb.ca/metabolites/HMDB49385
Set type: metabolite
Association: protein-metabolite associations by manual literature curation
Measurement: association by literature curation

Genes (34):
APOA1, APOA4, APOA5, APOB, APOC3, APOE, CD36, CEL, CES1, CETP, CPT1A, CPT1B, CPT2, DGAT1, DGAT2, LIPA, LIPC, LIPE, LIPF, LIPG, LPL, MGLL, MOGAT1, MOGAT2, MOGAT3,
MTTP, P4HB, PLB1, PNLIP, PNLIPRP1, PNLIPRP2, PNPLA3, PNPLA4, SLC27A1
